Organism: Homo sapiens
Source: Harmonizome dataset PFOCR Pathway Figure Associations 2023
Set type: pathway

Genes (57):
- APP (amyloid beta precursor protein)
- BAD (BCL2 associated agonist of cell death)
- BAG3 (BAG cochaperone 3)
- BCL10 (BCL10 immune signaling adaptor)
- BCL2 (BCL2 apoptosis regulator)
- BIRC3 (baculoviral IAP repeat containing 3)
- BMF (Bcl2 modifying factor)
- BTG1 (BTG anti-proliferation factor 1)
- CARD10 (caspase recruitment domain family member 10)
- CASP12 (caspase 12 (gene/pseudogene))
- CASP3 (caspase 3)
- CASP4 (caspase 4)
- CASP7 (caspase 7)
- CFLAR (CASP8 and FADD like apoptosis regulator)
- CSF2 (colony stimulating factor 2)
- DDIT3 (DNA damage inducible transcript 3)
- DIABLO (diablo IAP-binding mitochondrial protein)
- DIDO1 (death inducer-obliterator 1)
- ERCC2 (ERCC excision repair 2, TFIIH core complex helicase subunit)
- FADD (Fas associated via death domain)
- FAS (Fas cell surface death receptor)
- GSK3B (glycogen synthase kinase 3 beta)
- HIF1A (hypoxia inducible factor 1 subunit alpha)
- HIPK2 (homeodomain interacting protein kinase 2)
- HIPK3 (homeodomain interacting protein kinase 3)
- HSPA1B (heat shock protein family A (Hsp70) member 1B)
- HTRA2 (HtrA serine peptidase 2)
- IGFBP3 (insulin like growth factor binding protein 3)
- IL6 (interleukin 6)
- IRAK2 (interleukin 1 receptor associated kinase 2)
- IRAK3 (interleukin 1 receptor associated kinase 3)
- LITAF (lipopolysaccharide induced TNF factor)
- MAP3K7 (mitogen-activated protein kinase kinase kinase 7)
- MMP10 (matrix metallopeptidase 10)
- MMP7 (matrix metallopeptidase 7)
- MUC2 (mucin 2, oligomeric mucus/gel-forming)
- MYC (MYC proto-oncogene, bHLH transcription factor)
- NGFR (nerve growth factor receptor)
- PEA15 (proliferation and apoptosis adaptor protein 15)
- PIK3R1 (phosphoinositide-3-kinase regulatory subunit 1)
- PTEN (phosphatase and tensin homolog)
- RAD21 (RAD21 cohesin complex component)
- RARB (retinoic acid receptor beta)
- RARG (retinoic acid receptor gamma)
- RHOA (ras homolog family member A)
- RHOB (ras homolog family member B)
- RIPK1 (receptor interacting serine/threonine kinase 1)
- RIPK2 (receptor interacting serine/threonine kinase 2)
- SIVA1 (SIVA1 apoptosis inducing factor)
- SOD1 (superoxide dismutase 1)
- SPHK1 (sphingosine kinase 1)
- STAT5B (signal transducer and activator of transcription 5B)
- TNF (tumor necrosis factor)
- TP53 (tumor protein p53)
- UNC5B (unc-5 netrin receptor B)
- VEGFA (vascular endothelial growth factor A)
- YWHAG (tyrosine 3-monooxygenase/tryptophan 5-monooxygenase activation protein gamma)

Gene set: PMC2168342__F7
Matrilysin and stromelysin-2 differentially control apoptotic transcriptional response (Pathway Figure Optical Character Recognition, )
Study: PMC2168342
Link: https://pfocr.wikipathways.org/figures/PMC2168342__F7.html
